proteasome core complex, alpha-subunit complex
Homo sapiens, Harmonizome dataset COMPARTMENTS Curated Protein Localization Evidence Scores

The proteasome core subcomplex that constitutes the two outer rings of the proteasome core complex. An example of this component is found in Mus musculus. (Gene Ontology, GO_0019773)

Set type: cellular component
Association: protein-cellular component associations by integrating evidence from manual literature curation
Measurement: association by literature curation

Genes (8):
PSMA6 PSMA3 PSMA2 PSMA1 PSMA7 PSMA4 PSMA5 PSMA8
